# ZIC2 (Zic family zinc finger 2)

Organism: Homo sapiens
Source: ChEA3 tissue library, prostate
Content: genes co-expressed with the factor in samples of this tissue

Co-expressed genes (300):
APLP1, HOXC13, PLEKHB1, SEPTIN3, CBX8, LMX1B, PRKD1, ODAD3, ECH1, PMS2, TMEM59L, CSAG3, ASPHD1, NDUFB4, DIRAS1, LDHD, MAPK8IP1, EEF1A2, ST3GAL1, GTF2H2B, NETO1, PIK3R2, MB, FBXL17, YWHAE,
KDM6A, MAGEA3, MYRIP, MACIR, CSAG1, HOXC6, MAGEA6, FECH, EEFSEC, MAGEF1, TTLL6, EFNA3, MRPS27, GTF2H2, RP11-555K2.2, ADGRL1, FOLH1, TP53TG3, C16orf96, GRB10, GRK1, ECHS1, HTR2C, PCCB, NIPSNAP1,
FAM174A, ABCD1, MKRN9P, ZNF287, AIFM1, CAMKK1, WDR88, RBM15B, EN2, BARD1, STXBP5L, NIPSNAP3A, NCAM2, LPCAT3, PFKM, DGKQ, GSC, MAGEA2, CPT1A, TMPRSS6, CDRT15P10, CYREN, SDSL, MPP2, GTF2H2C,
AP1M2, CPNE3, TLE6, DDC, PCYOX1L, TMEM63C, TMEM238, MAGEA2B, FRG1GP, GPRASP2, RAB3A, AIDA, MME, CBX6, PHYH, BP-2171C21.4, NALF2, ACKR3, MLLT1, AC018755.16, ALOX15, POLRMTP1, RGS9BP, ACAT1, CSAG4,
MCCC1, PRDX2, MAGEE1, ZNF467, SERF1B, ST7, MMUT, CSPG5, RAB26, RAB6B, SNX18P23, TGFBR3L, THNSL1, LRFN1, GAMT, ATPAF1, MMP16, EID1, LARS2, BX255923.2, SOWAHB, FANCF, PNMA6A, PYM1, RBBP8NL,
EXOC3L1, YIF1B, RNF208, ETFA, SPATA20, ATIC, GTF2E1, PAK4, CCDC106, MAGEA12, C9orf43, PODXL2, LYPD8, RP11-1415C14.3, PACSIN1, CYP2C18, CBS, CAPRIN1, PRKACB, TUBB4A, TSPYL1, TNFSF13, DHRS13, CYP2C19, ZNF821,
TP53TG3B, SMARCE1, RAB19, GATD3, PDX1, GSE1, MLF2, HPR, IRX2-DT, RPS2, USP54, RNF224, FDX1, HSD17B1P1, GHITM, SMKR1, SRR, RP11-266L9.4, MICU1, FNDC10, PRR7, GYG2, EIF2AK1, GUSBP9, RP5-1028K7.3,
ZNF658B, PARD6A, HOGA1, ETV2, SYNE4, RP11-40A7.2, PIERCE1, F8A3, CSMD1, BEX3, ZNF232, USP5, ZNF625-ZNF20, TKFC, ENDOG, TUT1, DUX4L35, GTF2A1, PLGRKT, RBBP9, TPI1P2, PEBP1, RPL6, MID1IP1, PEX11G,
NUDT16L1, NHERF1, ELL3, SEC23B, RCN2, PLPPR2, FGFRL1, GLYR1, CERS1, SOX8, TNFRSF10D, HNRNPUL2-BSCL2, RPL23, MRFAP1, ITPRID2, STK32C, PGM2, MYADML2, P3H4, TP53TG3F, OXCT1, PLCB4, PEX5, RTL6, LHX2,
CEBPA, GPR63, FAM218A, EDA, ST13, ATPAF2, CS, CYSRT1, SVIP, SHBG, TAF15, SRSF8, UBFD1, MACROH2A1, PNPO, SLC34A3, RPL7A, CASKIN1, POU4F1, RNF187, GLTPD2, MED29, HNRNPA1P16, MBLAC2, RP11-178C3.1,
FRG1DP, REPIN1, GPAM, RPL15, SLC25A11, RTN4RL2, ARF3, SRP14, RUVBL1, MIMS2, PDHX, LARP1, NHLRC4, HARS2, SCAND1, ATP6V0E2, POLD2, CYB5D2, RP11-341B24.3, KIF3B, PPP3CA, PEX19, OGDH, NCDN, VTA1,
TRAF4, EID2, CFAP263, CDK8, RP11-738O11.13, TSSK1A, HARS1, ZNF890P, RP11-496I2.5, THAP8, SYCE3, PQBP1, OXLD1, RNF34, MYH10, CNDP2, PANX3, ZNHIT2, LLFOS-48D6.2, FXR2, CCDC87, CCAR2, USP22, R3HCC1, UBQLN2
